# GO0043586 tongue development

Organism: Mus musculus
Source: miEAA, miRWalk GO mature

microRNAs (6):
- mmu-miR-17-5p
- mmu-miR-425-5p
- mmu-miR-134-5p
- mmu-miR-1a-3p
- mmu-miR-363-3p
- mmu-miR-26b-5p
